GO term: primary palate development
Species: Danio rerio
Database: Gene Ontology annotations
Description: The process whose specific outcome is the progression of a primary palate over time, from its formation to the mature structure.
Identifier: GO:1903929
Synonyms: primary palate process development
Parent terms: is a roof of mouth development
Aspect: biological process
Evidence codes: IMP mutant phenotype

Genes annotated directly (1):
- nectin1a (nectin cell adhesion molecule 1a): acts upstream of or within, IMP PMID:33436952
